Hepatic Lipase Deficiency
Homo sapiens, Rat Genome Database disease ontology annotations

Identifier: DOID:9007137
Synonyms: HL deficiency; hyperlipidemia due to hepatic triacylglycerol lipase deficiency; hyperlipidemia due to hepatic triglyceride lipase deficiency; hyperlipidemia due to HL deficiency; hyperlipidemia due to HTGL deficiency; LIPC deficiency
Parent terms: is a familial hyperlipidemia
Evidence codes: IAGP association of genotype and phenotype

Genes annotated directly (1):
- LIPC (lipase C, hepatic type): IAGP from ClinVar; IAGP from OMIM; IAGP from ClinVar PMID:12777476; 3 more
